microRNA set: establishment of protein localization to mitochondrial membrane
Species: Homo sapiens
Database: miEAA, miRPathDB GO Biological process mature

microRNAs (2):
hsa-miR-378a-3p, hsa-miR-148a-3p
